Gene list: Turcot syndrome
Species: Homo sapiens
Database: Enrichr library Rare Diseases GeneRIF ARCHS4 Predictions
Set type: genes associated with a disease
Resource: https://www.ncbi.nlm.nih.gov/gene/about-generif

Genes (200):
CAPN15, BAG6, EIF3B, ACIN1, MCM5, GTF3C1, PIEZO1, NSD1, NOP9, TMPO, SCAF1, CABIN1, KPNB1, E2F1, DNM2, DHX37, HUWE1, HDGF, PCNX3, AHCY, NUP188, CBX2, PRKCSH, POLE, SNRNP200,
LARP1, INTS1, MCM4, HIRA, MYBL2, NUP205, NUP153, CNOT1, CPSF7, TAOK2, DDX54, SEC16A, ANKRD52, SMARCD2, SND1, SSRP1, CPSF1, NOC2L, ZNF598, MCM3, EP400, ESPL1, NCAPD3, CMTR1, HNRNPA3,
ERF, VARS1, HNRNPAB, NCOR2, ABL1, EIF3C, PBX2, TOPBP1, SMARCC1, SMG5, LIG1, TCF3, U2AF2, RAVER1, DDX11, TRAF7, NACC1, PRKDC, SCRIB, SYMPK, IRAK1, PLCB3, FUS, SF1, HNRNPL,
NUP210, MDC1, STRN4, UBR4, POLR2A, HTT, KHSRP, GCN1, NCAPG2, BLTP2, TICRR, SREBF2, HNRNPU, TCF20, PARP1, MYBBP1A, THOP1, SLC4A2, REPIN1, SPINDOC, TACC3, SBF1, POM121, SENP3, SRRT,
YBX1, SERBP1, CLUH, NCAPD2, CCAR2, RCC2, NUMA1, CNOT3, UBTF, CHTF18, H2AX, ILF3, XAB2, INCENP, ATXN2L, EIF4G1, ATAD3A, SFPQ, UPF1, PRRC2A, PKD1P1, MAZ, SMPD4, DCAF15, GATAD2A,
XPO1, KIFC1, RNF40, DOT1L, ANAPC2, FOXM1, MTA2, ZC3H7B, POLRMT, FBXL19, SEPTIN9, KMT2B, USP19, MLEC, PRR12, SUPT6H, KDM3B, PRPF19, NSD2, WDR5, NONO, DHX9, SF3A2, REXO1, HNRNPUL1,
PRPF8, PTBP1, MKI67, MOGS, PPP5C, MCM2, MCM7, PES1, CKAP5, MCM3AP, TRIM28, PHRF1, HCFC1, PLCG1, SMARCD1, ALYREF, PRRC2B, NELFB, TRRAP, CHERP, UBA1, DIDO1, DAZAP1, ZBTB12, LRRC59,
KDM5C, RANGAP1, SRCAP, SETD1A, SRSF1, MTOR, TAF15, PSMD3, SRRM2, AP3D1, MTA1, POLD1, USP5, PPP6R1, EEF2, CAD, SF3B3, CARM1, GANAB, CHD4, LONP1, LMNB1, LMNB2, INPPL1, DDB1
